Organism: Homo sapiens
Source: Harmonizome dataset GeneSigDB Published Gene Signatures
Set type: PubMedID
Association: gene-PubMedID associations by PubMedID of publication reporting gene signature
Measurement: association by data aggregation

Genes (574):
JMJD1C, RRAS2, C1GALT1C1, STMN1, EPRS1, PCK2, IRAK1, TNIP3, SNRNP27, DAP3, DSC2, GOLIM4, MPC1, PPP4R3B, TCAP, TJP2, PLP2, CASP1, GPSM2, SRGAP3, CTNND1, ACOT7, HOMER1, ME2, COX16,
PTPN22, TNS1, CYB5R2, MYO10, NT5C2, ANXA2, MRPS35, GLDC, DCHS1, PAM, IL1RAP, SMARCA4, PRDX4, CYCS, IFITM2, USO1, EPOR, HMG20A, SCARB2, POLR2M, FH, MTDH, RABEPK, BRD2, CLK4,
DNPEP, CRADD, SMPD2, PRDM2, LMNB2, PLCG1, GSTT1, RPL22, ME3, ITPR3, MAPK13, UBE2E3, RBM48, HRK, NGRN, H1-0, ENDOD1, HGSNAT, OGT, AKAP1, FUCA1, RIPOR1, POU2F2, TP53, NUP210,
HSPD1, SAMD4A, TOR1AIP1, GALNT2, IQSEC1, ZDHHC3, PDXK, SMYD2, RAB27A, KANK1, CARS1, DAB2, GNPTAB, EXOC5, SMAD1, JAG1, RIPK1, DAZ4, PRR14, KCNN1, ZNF14, PLPBP, ZNF136, HLA-DQA2, RSU1,
H2AJ, AGFG1, ITPR1, DSN1, RALBP1, GPM6B, TBL1X, DSC3, ZNF3, ZNF174, TBC1D4, CNOT8, PMM1, POM121, RYBP, RAG1, ZFHX3, STS, OSBPL2, APP, POU2AF1, SEPHS1, RABAC1, OSTF1, RNF24,
TAF7, GBA3, UBIAD1, BMP2, EPN2, PRKX, CLUHP3, LRRC42, MOB4, ZNF423, SLC61A1, RIMS3, NIPAL3, KARS1, NRGN, DEF8, INSR, CDKN2AIP, HAUS5, SHMT2, SSX4B, VGLL4, MRPL4, AP1S2, KIAA0930,
GPSM3, SEC22B, CACNB2, CIAO3, WDR91, BCL10, ANO1, ABHD3, MAGED4, PIAS3, DESI2, KLHL24, SERPINB1, ACTN1, MSLN, SCN3A, TSPAN9, FCGRT, COX15, NDEL1, MUC3A, CLTB, TMX1, MT1F, TCFL5,
CCL18, IGFBP7, MPZL1, ALOX5, PTPN6, FBXO9, TAF12, S100A6, TMEM87A, EGFL7, SUCLG1, SRSF10, STX4, ZNF217, ENPP4, AIF1, CD164, PHYH, SLC25A46, PSMG1, ZNF394, HLA-DMA, CCDC25, DARS1, GNG11,
PSMD14, PTCD2, ABCE1, ADK, SPTA1, STK32B, DPM1, RYR1, PAPOLA, FADS3, MRPL3, BRD1, PRPS2, TNFRSF21, PRKCB, SSX3, NIT2, PARK7, EEF1B2P3, CYP2R1, NR3C2, GSTO1, TUSC2, PCLO, TFPI,
APOBEC3A, GFI1, C1QBP, DYNC2LI1, SPRY1, TAPT1, APEX1, SMC4, SLC35E1, AFF3, GET1, CDH4, RPS6KA2, ETHE1, C11orf21, ACTG1, LDLRAP1, HHEX, LPXN, ATP4A, DECR1, PLAG1, TMF1, RGS16, GLG1,
PTPRF, ZNF274, TMUB2, PTK2, ADIPOQ, FGD6, PHB2, BCAS1, PARP6, DAPK2, SLC66A2, CDKL3, PER1, DIP2A, ADGRE2, TXN, DCTPP1, PTPRK, PPIG, ARHGAP32, VIM, ACOT13, UCK2, BCL9, IRS2,
TSPYL5, GTF2I, PUS7, S100A4, EIF2D, SH3GLB2, MCTS1, PKIG, NPM3, PPP1CA, ZNF134, TRIO, TRIM16L, PREPL, CPVL, THEMIS2, ANKRD28, AHI1, PPA2, JMJD7, KCTD2, EIF1AX, TNS3, SEMA6A, POU4F1,
OSBPL1A, SHANK2, SLC35D1, SOX11, NFU1, PPA1, PCDHB11, CLMN, ANKRA2, CCNT2, CHD7, MEPCE, THOC7, ATF5, SLC35F5, ACKR3, GTF2A2, DHRS3, QSOX1, GALC, FOXC1, SMPD4, APOO, BTG3, CD9,
RBMS1, TGOLN2, SNORA67, RSRC2, PSMD1, FBL, FBN2, PSMA2, TFB1M, NAA38, CD44, CYP4F12, NDUFB6, SOCS5, IQGAP2, ARHGEF4, CXCR4, RERGL, FANCF, NME1-NME2, SORD, AP2A2, GGA2, PRMT2IP, ZNF91,
LGALS8, PLXNC1, ACACB, HLA-DPA1, FAM120A, ZNF345, KIF5B, TGFBRAP1, JAK1, YLPM1, CIDEA, OXCT1, CDA, HDAC4, GRK5, NUFIP1, TUSC3, IRX5, CNOT4, SPON1, SFXN1, TBC1D19, ACAT1, IDI1, CD40,
RBM26, HLX, ADGRL1, EPAS1, XCL1, CRMP1, TBC1D2B, WDR46, CDK11A, TLE3, TAGLN3, TTC28, UTP14A, ELF1, TERF2, ENTPD4, RIOX2, SUMF2, SIDT1, JADE1, WDFY3, IL6ST, ADSL, GOLGA8B, TIAL1,
HPGD, CBFA2T3, CUX1, MSR1, WSB1, NME2, KRT8P12, BASP1, ISG20, UQCRB, BCL3, IL2RG, TRIM24, RUBCNL, MRPS33, C11orf24, CDKN3, TP63, NXF2B, TRIB2, GAS7, PDSS1, MSL3, EIF5A, CTNNBL1,
MAPKBP1, VPS33B, AHCYL1, KDM6B, CTSC, PDE8B, CTSO, TGIF2, NRXN2, ADNP, EWSR1, SNRK, ARHGAP29, CREBL2, DYRK4, RAB1A, NRTN, GPATCH2L, NUDT9, ZNF254, MAPK3, CORO1A, FAR2, EIF1B, MAPK14,
MAGIX, PBX3, EXOSC5, ANKLE2, SDC2, ARHGEF12, PXN, GREB1, ESS2, GAK, AGPAT2, PHF2, CCKAR, PIGP, MT1X, UNC119B, JOSD1, PPIA, ATP5MC1, ZNF593, PNP, NRN1, SIAH1, GART, ATP13A2,
RMDN1, ACTR5, BYSL, RGS1, FERMT2, GGCT, FNBP1L, EDEM1, ATP1B3, DIAPH2, FARP1, EFNB2, DRAM1, GTF3A, PSMA5, FLNA, TEX261, ARPP19, EFEMP2, SGSH, CISD1, STRA13, GM2A, IMPDH2, CALU,
WDR77, TMCO1, DNAJB9, HERC5, LTA4H, DNPH1, STAG3, MGST3, AKR1B1, MAP7D1, SEMA3F, RIMBP2, RGL1, FOXO1, PUM1, ART4, STAT3, ZFYVE9, MDH2, PYHIN1, CLPTM1, CLIC5, PIK3C3, IL6R, ING4,
TCEAL9, TCF7L2, IFRD2, UBE2L3, DAAM1, DYRK1B, APMAP, CCDC69, MYL12B, FABP5P11, FAM174B, ITGA4, GMDS, TBC1D9, IDH3A, MDK, BIRC7, DHCR7, PGAP1, NOVA1, NKAIN1, ZCCHC8, PSD4, TRAP1, PRKAG1,
YES1, MT1G, FLRT3, LARP1, TMEM185B, CCDC81, ZNF304, ARTN, GSTZ1, VDAC1, SERBP1, NMT2, FYB1, PTP4A3, KDM4B, BIK, TMEM268, PIDD1, EZH2, ANXA2P2, GCLM, TBL1Y, AMIGO2, PAICS

Set: 15257931-SuppTableA
Study: PMID:15257931
Link: http://genesigdb.org/genesigdb/signaturedetail.jsp?signatureId=15257931-SuppTableA
